microRNA set: CGUAUCU
Species: Arabidopsis thaliana
Database: miEAA, miRBase Seed family mature

microRNAs (1):
ath-miR5024-3p
